Organism: Danio rerio
Source: ZFIN single-gene phenotypes, by affected structure or process
Aspect: biological process

Genes whose perturbation gives this phenotype (1):
- stx16 (syntaxin 16): (disrupted) zf106Tg + MO2-stx16 + MO4-tp53 ZDB-PUB-130604-15; (disrupted) zf106Tg + MO1-stx16 + MO4-tp53 ZDB-PUB-130604-15

Further genes annotated to more specific terms (28):
cdh2, pnpo, atp1a1a.1, htt, nedd1, fgf22, tdgf1, col15a1b, efhc2, hspb7, vangl2, nin, pard6gb, ptk7a, lin7c, fgf8a, cep290, ccdc85b, mib1, sphk2, eya1, kank3, map1b, ccdc88c, sparc,
scrib, s1pr2, pals1a

Phenotype: epithelial tube formation
The developmental process pertaining to the initial formation of an epithelial tube.
Identifier: GO:0072175
Parent terms: is a tube formation; part of epithelial tube morphogenesis
Child terms with annotated genes: embryonic epithelial tube formation (23); otic vesicle formation (5)
